Fanconi anemia complementation group S
Homo sapiens, Alliance of Genome Resources disease annotations

A Fanconi anemia characterized by developmental delay apparent from infancy, short stature, microcephaly, and coarse dysmorphic features that has material basis in compound heterozygous or homozygous mutation in the BRCA1 gene on chromosome 17q21.

Identifier: DOID:0060979
Synonyms: FANCS
Parent terms: is a autosomal recessive disease; is a Fanconi anemia
Evidence codes: IAGP association of genotype and phenotype

Associated genes (1):
- BRCA1 (BRCA1 DNA repair associated): implicated, IAGP
